GO term: negative regulation of phosphate transmembrane transport
Species: Bos taurus
Database: Gene Ontology annotations
Description: Any process that stops, prevents, or reduces the frequency, rate or extent of phosphate transmembrane transport.
Identifier: GO:2000186
Synonyms: negative regulation of phosphate membrane transport
Parent terms: is a negative regulation of transmembrane transport; is a regulation of phosphate transmembrane transport
Regulates: negatively regulates phosphate ion transmembrane transport
Aspect: biological process
Evidence codes: IEA electronic annotation

Genes annotated directly (1):
- CLDN3 (claudin 3): involved in, IEA
